Set: miRNA regulation of prostate cancer signaling
Species: Homo sapiens
Database: Harmonizome dataset WikiPathways Pathways 2024
Link: https://www.wikipathways.org/pathways/WP3981.html
Set type: pathway
Association: protein-pathway associations from curated pathways
Measurement: association by literature curation

Genes (31):
- CREBBP (CREB binding lysine acetyltransferase)
- MAP2K2 (mitogen-activated protein kinase kinase 2)
- MAPK1 (mitogen-activated protein kinase 1)
- IKBKG (inhibitor of nuclear factor kappa B kinase regulatory subunit gamma)
- KLK3 (kallikrein related peptidase 3)
- GRB2 (growth factor receptor bound protein 2)
- MDM2 (MDM2 proto-oncogene)
- TCF7 (transcription factor 7)
- CASP9 (caspase 9)
- GSK3B (glycogen synthase kinase 3 beta)
- SOS1 (SOS Ras/Rac guanine nucleotide exchange factor 1)
- MAP2K1 (mitogen-activated protein kinase kinase 1)
- NFKBIA (NFKB inhibitor alpha)
- BAD (BCL2 associated agonist of cell death)
- NFKB1 (nuclear factor kappa B subunit 1)
- CDKN1B (cyclin dependent kinase inhibitor 1B)
- TP53 (tumor protein p53)
- AKT3 (AKT serine/threonine kinase 3)
- PDGFA (platelet derived growth factor subunit A)
- PIK3CA (phosphatidylinositol-4,5-bisphosphate 3-kinase catalytic subunit alpha)
- CCND1 (cyclin D1)
- PDGFRB (platelet derived growth factor receptor beta)
- FOXO1 (forkhead box O1)
- CREB3L1 (cAMP responsive element binding protein 3 like 1)
- AR (androgen receptor)
- RAF1 (Raf-1 proto-oncogene, serine/threonine kinase)
- MTOR (mechanistic target of rapamycin kinase)
- CDKN1A (cyclin dependent kinase inhibitor 1A)
- KRAS (KRas proto-oncogene, GTPase)
- BCL2 (BCL2 apoptosis regulator)
- CTNNB1 (catenin beta 1)
